metanephric part of ureteric bud development
Canis lupus familiaris, Gene Ontology annotations

The development of the portion of the ureteric bud tube that contributes to the morphogenesis of the metanephros.

Identifier: GO:0035502
Parent terms: is a tube development; is a animal gross anatomical part developmental process; part of ureteric bud development; part of metanephros morphogenesis
Aspect: biological process
Evidence codes: IEA electronic annotation

Genes annotated directly (3):
- CALB1 (calbindin 1): involved in, IEA
- FOXJ1 (forkhead box J1): involved in, IEA
- PKD2 (polycystin 2, transient receptor potential cation channel): involved in, IEA
